# transcription factor TFIIH core complex

Organism: Mus musculus
Source: Gene Ontology annotations
Aspect: cellular component
Evidence codes: IBA biological aspect of ancestor; IEA electronic annotation; ISO sequence orthology

The 7 subunit core of TFIIH that is a part of either the general transcription factor holo-TFIIH or the nucleotide-excision repair factor 3 complex. In S. cerevisiae/humans the complex is composed of: Ssl2/XPB, Tfb1/p62, Tfb2/p52, Ssl1/p44, Tfb4/p34, Tfb5/p8 and Rad3/XPD.

Genes annotated directly (6):
- Gtf2h1 (general transcription factor II H, polypeptide 1): part of, IEA; IBA; ISO
- Ercc2 (excision repair cross-complementing rodent repair deficiency, complementation group 2): part of, ISO; IEA
- Gtf2h3 (general transcription factor IIH, polypeptide 3): part of, IEA; IBA
- Ercc3 (excision repair cross-complementing rodent repair deficiency, complementation group 3): part of, ISO; IEA
- Gtf2h5 (general transcription factor IIH, polypeptide 5): part of, IEA; IBA
- Gtf2h4 (general transcription factor II H, polypeptide 4): part of, IEA; IBA

Genes annotated directly: part of, IEA; ISO (4):
Ccnh, Cdk7, Gtf2h2, Mnat1

Identifier: GO:0000439
Synonyms: core TFIIH complex; SSL2-core TFIIH complex
Parent terms: is a RNA polymerase II transcription regulator complex
Child terms with annotated genes: core TFIIH complex portion of holo TFIIH complex (3)
